Relations of Homo sapiens TCF21 in MSigDB transcription factor motif sets, through Pathway Commons

TCF21 has its expression controlled by CDC5L; CDX2; DBP; FOXA1; FOXJ2; FOXO4; GATA1; GFI1; LEF1; LMO2; MAZ; OR5I1; PBX1; PITX2; REPIN1; TCF3.